regulation of cell division
Xenopus laevis, Gene Ontology annotations

Any process that modulates the frequency, rate or extent of the physical partitioning and separation of a cell into daughter cells.

Identifier: GO:0051302
Parent terms: is a regulation of cellular process
Regulates: regulates cell division
Child terms with annotated genes: regulation of cytokinesis (17); positive regulation of cell division (7); negative regulation of cell division (3); regulation of stem cell division (1)
Aspect: biological process
Evidence codes: IEA electronic annotation

Genes annotated directly: acts upstream of or within, IEA (7):
- dr1.L (down-regulator of transcription 1 L homeolog)
- dr1.S (down-regulator of transcription 1 S homeolog)
- kat14.L (lysine acetyltransferase 14 L homeolog)
- sgf29.S (SAGA complex associated factor 29 S homeolog)
- tada2a.L (transcriptional adaptor 2A L homeolog)
- zzz3.L (zinc finger, ZZ-type containing 3 L homeolog)
- zzz3.S (zinc finger, ZZ-type containing 3 S homeolog)

Further genes annotated to more specific terms (22):
birc6.L, myo19.S, tgfb1.S, klhl21.L, smyd5.L, aurkb.L, ccp110.L, becn1.L, chmp4c.L, cspp1.L, klhl13.S, fgf1.L, klhl13.L, ankrd53.L, pin1.L, pin1.S, aurkb.S, ccp110.S, birc6.S, mdk.L, tgfb2.S, pik3c3.L
